Cell type: Tumor-propagating cell, Undefined, Medulloblastoma
Species: Mus musculus
Database: CellMarker 2.0
Papers: Identification of CD15 as a marker for tumor-propagating cells in a mouse model of medulloblastoma. Cancer cell 2009 (PMID 19185848)
Tissue: Undefined
Condition: Medulloblastoma

Marker genes (1):
- Fut4 (fucosyltransferase 4): reported as CD15; experiment (PMID 19185848)
